HTR4 (Homo sapiens): relations recorded in curated interaction databases

HTR4 interacts with ADRB2 (IntAct/HPRD) [PMID 15896782]; ANO10 (IntAct/BioGRID) [PMID 28298427]; CD81 (IntAct/BioGRID) [PMID 28298427]; CERS1 (IntAct/BioGRID) [PMID 28298427]; CHD4 (HPRD) [PMID 12493763]; CLDN10 (IntAct/BioGRID) [PMID 28298427]; CLTB (IntAct/BioGRID) [PMID 28298427]; ELOVL5 (IntAct/BioGRID) [PMID 28298427]; FBLN5 (HPRD) [PMID 12493763]; GDF1 (IntAct/BioGRID) [PMID 28298427]; GGT7 (IntAct/BioGRID) [PMID 28298427]; GHITM (IntAct/BioGRID) [PMID 28298427]; GPR37 (IntAct/BioGRID) [PMID 28298427]; GPRIN2 (IntAct/BioGRID) [PMID 28298427]; GTF2I (HPRD) [PMID 12493763]; HDAC2 (HPRD) [PMID 12493763]; HMG20B (HPRD) [PMID 12493763]; KDM1A (HPRD) [PMID 12493763]; MGLL (IntAct/BioGRID) [PMID 28298427]; MTA1 (HPRD) [PMID 12493763]; MTA2 (HPRD) [PMID 12493763]; RBBP4 (HPRD) [PMID 12493763]; RBBP7 (HPRD) [PMID 12493763]; RCOR1 (HPRD) [PMID 12493763]; SARAF (IntAct/BioGRID) [PMID 28298427].
HTR4 interacts with SIN3A (HPRD) [PMID 12493763]; SLC39A1 (IntAct/BioGRID) [PMID 28298427]; SNRNP35 (HPRD) [PMID 12493763]; TMEFF2 (IntAct/BioGRID) [PMID 28298427]; TMEM230 (IntAct/BioGRID) [PMID 28298427]; TSPAN7 (IntAct/BioGRID) [PMID 28298427]; ZMYM2 (HPRD) [PMID 12493763]; ZMYM3 (HPRD) [PMID 12493763].